Gene list: oxidoreductase activity, acting on nad(p)h, quinone or similar compound as acceptor
Species: Homo sapiens
Database: Harmonizome dataset GO Molecular Function Annotations
Description: Catalysis of an oxidation-reduction (redox) reaction in which NADH or NADPH acts as a hydrogen or electron donor and reduces a quinone or a similar acceptor molecule. (Gene Ontology, GO_0016655)
Link: http://amigo.geneontology.org/amigo/term/GO:0016655
Set type: molecular function
Association: gene-molecular function associations from curated gene annotations
Measurement: association by literature curation

Genes (60):
- CBR4 (carbonyl reductase 4)
- NDUFB2 (NADH:ubiquinone oxidoreductase subunit B2)
- NDUFA7 (NADH:ubiquinone oxidoreductase subunit A7)
- NDUFA2 (NADH:ubiquinone oxidoreductase subunit A2)
- NDUFA10 (NADH:ubiquinone oxidoreductase subunit A10)
- NDUFB4 (NADH:ubiquinone oxidoreductase subunit B4)
- NQO1 (NAD(P)H quinone dehydrogenase 1)
- NDUFV3 (NADH:ubiquinone oxidoreductase subunit V3)
- NQO2 (N-ribosyldihydronicotinamide:quinone dehydrogenase 2)
- NDUFS1 (NADH:ubiquinone oxidoreductase core subunit S1)
- NDUFC1 (NADH:ubiquinone oxidoreductase subunit C1)
- NDUFS2 (NADH:ubiquinone oxidoreductase core subunit S2)
- MT-ND4 (mitochondrially encoded NADH dehydrogenase 4)
- AKR1C3 (aldo-keto reductase family 1 member C3)
- MT-ND5 (mitochondrially encoded NADH dehydrogenase 5)
- NDUFA6 (NADH:ubiquinone oxidoreductase subunit A6)
- AKR1C4 (aldo-keto reductase family 1 member C4)
- DCXR (dicarbonyl and L-xylulose reductase)
- NDUFA9 (NADH:ubiquinone oxidoreductase subunit A9)
- NDUFS8 (NADH:ubiquinone oxidoreductase core subunit S8)
- DHRS4 (dehydrogenase/reductase 4)
- ADH4 (alcohol dehydrogenase 4 (class II), pi polypeptide)
- NDUFV1 (NADH:ubiquinone oxidoreductase core subunit V1)
- COXFA4 (cytochrome c oxidase associated subunit FA4)
- NDUFAF2 (NADH:ubiquinone oxidoreductase complex assembly factor 2)
- AKR1C2 (aldo-keto reductase family 1 member C2)
- NDUFB7 (NADH:ubiquinone oxidoreductase subunit B7)
- MT-ND4L (mitochondrially encoded NADH 4L dehydrogenase)
- NDUFA12 (NADH:ubiquinone oxidoreductase subunit A12)
- NDUFA1 (NADH:ubiquinone oxidoreductase subunit A1)
- NDUFA8 (NADH:ubiquinone oxidoreductase subunit A8)
- MT-ND1 (mitochondrially encoded NADH dehydrogenase 1)
- NDUFC2-KCTD14 (NDUFC2-KCTD14 readthrough)
- NDUFC2 (NADH:ubiquinone oxidoreductase subunit C2)
- NDUFS3 (NADH:ubiquinone oxidoreductase core subunit S3)
- NDUFB3 (NADH:ubiquinone oxidoreductase subunit B3)
- CRYZ (crystallin zeta)
- AIFM2 (AIF family member 2, ferroptosis suppressor)
- NDUFAB1 (NADH:ubiquinone oxidoreductase subunit AB1)
- NDUFB1 (NADH:ubiquinone oxidoreductase subunit B1)
- NDUFB5 (NADH:ubiquinone oxidoreductase subunit B5)
- NDUFS4 (NADH:ubiquinone oxidoreductase subunit S4)
- NDUFV2 (NADH:ubiquinone oxidoreductase core subunit V2)
- NDUFA3 (NADH:ubiquinone oxidoreductase subunit A3)
- NDUFS5 (NADH:ubiquinone oxidoreductase subunit S5)
- NDUFB8 (NADH:ubiquinone oxidoreductase subunit B8)
- NDUFB6 (NADH:ubiquinone oxidoreductase subunit B6)
- NDUFS7 (NADH:ubiquinone oxidoreductase core subunit S7)
- AKR1C1 (aldo-keto reductase family 1 member C1)
- CRYZL1 (crystallin zeta like 1)
- NDUFS6 (NADH:ubiquinone oxidoreductase subunit S6)
- NDUFA5 (NADH:ubiquinone oxidoreductase subunit A5)
- NDUFB9 (NADH:ubiquinone oxidoreductase subunit B9)
- MT-ND3 (mitochondrially encoded NADH dehydrogenase 3)
- TP53I3 (tumor protein p53 inducible protein 3)
- CBR1 (carbonyl reductase 1)
- MT-ND6 (mitochondrially encoded NADH dehydrogenase 6)
- MT-ND2 (mitochondrially encoded NADH dehydrogenase 2)
- NDUFA13 (NADH:ubiquinone oxidoreductase subunit A13)
- NDUFB10 (NADH:ubiquinone oxidoreductase subunit B10)
